Organism: Homo sapiens
Source: Enrichr library ARCHS4 TFs Coexp
Set type: genes whose expression correlates most with the named gene across public RNA-seq samples
Resource: http://amp.pharm.mssm.edu/archs4

Genes (299):
SSBP4, POLRMT, CHMP4B, TMEM259, H1-10, GRK2, NDOR1, CCDC71, DEAF1, DAZAP1, OGFR, TTC9, SETD1A, TMCC2, PLEKHM2, CARM1, PRKCSH, BSG, IER5L, FBXW5, CLCN7, SREBF2, RAB11B, KMT2B, AP2A1,
MAZ, ARHGEF18, CAPNS1, IDUA, PIP5K1C, KHSRP, ZNF316, HNRNPL, WDTC1, CLUH, TLE5, EHMT1, PKN1, PTBP1, LZTS2, CNOT3, AKAP8L, GNB2, WIZ, CLASRP, PRPF19, SLC4A2, TSC22D4, SELENOO, ZMIZ2,
ZFAND3, PHF2, GIT1, USF2, PES1, PTOV1, SUPT5H, PACS1, ERF, UBXN6, RP11-75A9.3, PPP6R1, ATXN2L, IRF2BP1, MYO9B, GAK, SCRIB, TSPYL2, AGAP3, FURIN, SYMPK, MED25, ZBTB22, CSNK1G2, INPPL1,
EEF2, ATG2A, SF1, PDE4A, ZDHHC8, LSM14B, SNAPC4, TFE3, EPN1, LIMK1, AKT1, DNAJB2, CIC, CPSF1, TMEM63B, IMPDH1, ZNF787, ARHGDIA, USP35, KDM4B, KLHL17, APH1A, IRAK1, WDR81, SCYL1,
EMD, PSMD3, GSK3A, UBTF, CTDNEP1, UBALD2, MTCH1, MRPL23, TMUB1, PITPNM1, CTDP1, LRFN4, ACAP3, STUB1, TRIM28, KLF16, HDAC10, DNAJC5, FBRS, FASTK, PCNX3, AP2A2, PRR12, SLC2A4RG, ULK1,
XAB2, DGKQ, EML3, MGRN1, ATP13A2, PNPLA6, BTBD2, SCAF1, MEPCE, EIF3B, CLPTM1, PRRC2A, CCDC106, RNF187, UBALD1, TBC1D17, C11orf68, LRP3, DDX54, AC016700.6, ADCK2, CENPB, CTB-50L17.10, ARHGEF2, TNK2,
NELFB, RFNG, MAPKAPK2, DVL1, SYVN1, SART1, SRRT, MXD4, REXO1, TSR3, MLLT1, SMPD4, ZNF768, ATAD3A, DAPK3, INTS1, SH3GLB2, SH3BP5L, AKT1S1, INO80E, SPINDOC, RPS6KA4, LRCH4, TMEM250, RAB35,
DCAF15, PAX7, NEURL4, SNRNP70, ZNF865, BAG6, DGKZ, RPS2, STK40, MINK1, RBM38, RPTOR, ZNF777, FRAT1, RNF44, BOP1, DPP7, MAP2K7, ANAPC2, TICAM1, RING1, CHMP1A, CCAR2, SRF, FZR1,
STAM, NCLN, SDF4, CDC34, MAP7D1, EVI5L, SBNO2, PPP1R9B, SLAMF1, ATP13A1, ARFGAP1, PTPN23, SENP3, TRAF7, TBC1D10B, MGAT4B, ABHD17A, DNM2, MARK2, ENKD1, SH3BP1, PRR22, NOP53, UBE2M, SH2B1,
RAB11FIP3, MBD3, AP1B1, ATP6V0C, GRK6, MAPK8IP3, INO80B-WBP1, SBF1, TNIP1, HIRA, LMTK3, FBXL19, CSK, DOT1L, KDM5C, GRINA, ZNF646, PPP1R12C, MTA2, RHOT2, NACC1, FAM86B1, HDGF, MVK, SMARCD2,
RALGDS, PPAN-P2RY11, SF3A2, GNAI2, CAPN15, SEPTIN9, GATAD2A, MAFK, PPP1R26, EDC4, ZFP41, LMF2, KLC2, U2AF2, ZBTB7B, BCL2L1, RAB5C, RABL6, DOHH, MAP2K2, STRN4, BAX, BBC3, ZFTRAF1, MOGS,
RXFP4, CPTP, RAVER1, TGFB1, HNRNPUL2, RNPEPL1, RNF40, NFKB2, TAOK2, KIFC2, GTPBP6, ZNF598, ZSWIM8, SHB, ZC3H7B, FBRSL1, ATXN7L3, MTA1, UPF1, REPIN1, AP5Z1, F8A1, AXIN1, DUS1L

Gene list: ZNF653 human tf ARCHS4 coexpression
